Organism: Homo sapiens
Source: MSigDB 2026.2.Hs, GO biological process

Members (120):
ADGRB3, CUL7, HECW2, SRCIN1, CTNNA2, BAIAP2, BLOC1S6, DPYSL5, TMEM106B, CDC42, KCTD12, PTPRD, GRM5, GSK3B, CDK5, IGF2BP1, PAK3, SEMA3A, CHRNA7, PTN, ARHGAP33, MAPRE3, LZTS1, HECW1, NLGN1,
CTNND2, ARHGAP32, KIF1A, CHRNA3, NUMBL, SULT4A1, FBXW8, TAOK2, LZTS3, CUX2, STAU2, KLF7, SLC30A1, ARHGAP44, DHX36, LRP4, EPHB1, SARM1, EFHC2, WNT7A, ZNF365, MAP6, EPHA4, WASL, CAPRIN2,
PAFAH1B1, PTEN, TRPC5, TRAK1, ARMCX5-GPRASP2, PDLIM5, RAP2A, SIPA1L1, ARC, DVL1, YWHAH, DBN1, MEF2A, ANAPC2, TRAK2, MINK1, RAB21, IL1RAPL1, GORASP1, SDC2, EEF2K, ABI3, LRRK2, BTBD3, SEMA4D,
EFNA1, TNIK, CELSR2, NRP1, FZD4, ABITRAM, MAP2, GPRASP3, PPFIA2, CAPRIN1, DOCK10, CDKL5, MAPK8IP2, OBSL1, NEDD4, DLG4, EPHB3, TANC2, ABI2, CAMK2B, LRP8, RAPGEF2, SMAD3, SHANK3, RELN,
EPHB2, DTNBP1, PARP6, KNDC1, SHANK1, NEDD4L, FARP1, DIP2A, CFL1, CDKL3, TBC1D24, CDK5R1, ANKRD27, SS18L1, CUX1, ZDHHC15, CHRNB2, PHACTR1, NGEF, NSMF

Gene list: GOBP_DENDRITE_MORPHOGENESIS
dendrite morphogenesis
Exact source: GO:0048813
